induction of host response: abnormal
Nakaseomyces glabratus CBS 138, Candida Genome Database phenotype annotations

The induction of host immune cell differentiation, cytokine secretion, cytokine transcriptional regulation or other related host responses to infection by or contact with a microbe.

Genes whose perturbation gives this phenotype (1):
- MNN10 (alpha-1,6-mannosyltransferase): null, haploid, classical genetics, enhanced activation of EphA2 in oral epithelial cells PMID:40233931
